MERRF Syndrome
Homo sapiens, Alliance of Genome Resources disease annotations

A mitochondrial encephalomyopathy characterized clinically by a mixed seizure disorder, myoclonus, progressive ataxia, spasticity, and a mild myopathy. Dysarthria, optic atrophy, growth retardation, deafness, and dementia may also occur. This condition tends to present in childhood and to be transmitted via maternal lineage. Muscle biopsies reveal ragged-red fibers and respiratory chain enzymatic defects. (From Adams et al., Principles of Neurology, 6th ed, p986)

Identifier: DOID:310
Synonyms: Fukuhara Disease; Fukuhara Syndrome; Merff Syndrome; MERRF; Myoclonic Epilepsy and Ragged Red Fibers; Myoclonic Epilepsy Associated with Ragged Red Fibers
Parent terms: is a syndrome; is a mitochondrial encephalomyopathy; is a progressive myoclonus epilepsy; is a Metabolic Brain Diseases, Inborn
Evidence codes: IEA electronic annotation

Associated genes (1):
- TRMU (tRNA mitochondrial 2-thiouridylase): implicated via orthology, IEA based on SLM3 (Sce)
